# protein localization to centrosome

Organism: Sus scrofa
Source: Gene Ontology annotations
Aspect: biological process
Evidence codes: IBA biological aspect of ancestor; IEA electronic annotation

A process in which a protein is transported to, or maintained at, the centrosome.

Genes annotated directly (5):
- C2CD3 (C2 domain containing 3 centriole elongation regulator): involved in, IBA; IEA
- CCDC14 (coiled-coil domain containing 14): involved in, IBA
- CEP192 (centrosomal protein 192): involved in, IEA; IBA
- PCM1 (pericentriolar material 1): involved in, IEA; IBA
- STIL (STIL centriolar assembly protein): involved in, IBA

Genes annotated directly: involved in, IEA (8):
- STK3 (serine/threonine kinase 3)
- CEP350 (centrosomal protein 350)
- TRIM69 (tripartite motif containing 69)
- SPAG5 (sperm associated antigen 5)
- CEP131 (centrosomal protein 131)
- CEP250 (centrosomal protein 250)
- CEP78 (centrosomal protein 78)
- SNX10 (sorting nexin 10)

Further genes annotated to more specific terms (2):
NUDCD3, LRRC45

Identifier: GO:0071539
Synonyms: protein localisation to centrosome
Parent terms: is a protein localization to microtubule organizing center
Child terms with annotated genes: protein localization to centriolar satellite (1); protein localization to pericentriolar material (1)
